Set: MP_INCREASED_CHEMOKINE_LEVEL
Species: Mus musculus
Database: MSigDB 2026.2.Mm, Mammalian Phenotype Ontology
Description: more than the normal levels of any of the class of pro-inflammatory cytokines that attract and activate leukocytes
Exact source: MP:0014431

Members (11):
Adar Aire Asah1 Cabin1 Cav1 Fam3d Grem2 Pld4 Runx1 Sros1 Sting1
